Organism: Homo sapiens
Source: Enrichr library CellMarker Augmented 2021
Set type: marker genes of a cell type
Resource: http://biocc.hrbmu.edu.cn/CellMarker/

Genes (9):
- NOTCH1 (notch receptor 1)
- SOX2 (SRY-box transcription factor 2)
- PROM1 (prominin 1)
- CD34 (CD34 molecule)
- NANOG (Nanog homeobox)
- CD44 (CD44 molecule (IN blood group))
- THY1 (Thy-1 cell surface antigen)
- POU5F1 (POU class 5 homeobox 1)
- CSF2RA (colony stimulating factor 2 receptor subunit alpha)

Gene list: Stem cell:Eye
